Set: Fasting blood glucose measurement
Species: Homo sapiens
Database: Enrichr library DisGeNET
Set type: genes associated with a disease
Resource: https://www.disgenet.org

Genes (38):
- YKT6 (YKT6 vesicular SNARE protein)
- SLC30A8 (solute carrier family 30 member 8)
- CDKAL1 (CDKAL1 threonylcarbamoyladenosine tRNA methylthiotransferase)
- ADCY5 (adenylate cyclase 5)
- ABCB11 (ATP binding cassette subfamily B member 11)
- FADS1 (fatty acid desaturase 1)
- MRPL33 (mitochondrial ribosomal protein L33)
- PROX1 (prospero homeobox 1)
- SUGCT (succinyl-CoA:glutarate-CoA transferase)
- TNNI3 (troponin I3, cardiac type)
- DPYSL5 (dihydropyrimidinase like 5)
- MTNR1B (melatonin receptor 1B)
- SORL1 (sortilin related receptor 1)
- IGF1R (insulin like growth factor 1 receptor)
- PLUT (PDX1 associated lncRNA, upregulator of transcription)
- ZMAT4 (zinc finger matrin-type 4)
- SLC2A2 (solute carrier family 2 member 2)
- CFAP44 (cilia and flagella associated protein 44)
- GCK (glucokinase)
- CRY2 (cryptochrome circadian regulator 2)
- CREB3L1 (cAMP responsive element binding protein 3 like 1)
- CDC5L (cell division cycle 5 like)
- RREB1 (ras responsive element binding protein 1)
- IGF2BP2 (insulin like growth factor 2 mRNA binding protein 2)
- KANK1 (KN motif and ankyrin repeat domains 1)
- PROX1-AS1 (PROX1 antisense RNA 1)
- TCF7L2 (transcription factor 7 like 2)
- GLIS3 (GLIS family zinc finger 3)
- MADD (MAP kinase activating death domain)
- CTNNA2 (catenin alpha 2)
- G6PC2 (glucose-6-phosphatase catalytic subunit 2)
- PCSK1 (proprotein convertase subtilisin/kexin type 1)
- GRB10 (growth factor receptor bound protein 10)
- GCKR (glucokinase regulator)
- KDM2B (lysine demethylase 2B)
- WDR4 (WDR4 tRNA N7-guanosine methyltransferase non-catalytic subunit)
- ARAP1 (ArfGAP with RhoGAP domain, ankyrin repeat and PH domain 1)
- VTA1 (vesicle trafficking 1)
